# deoxyribonuclease inhibitor activity

Organism: Drosophila melanogaster
Source: Gene Ontology annotations
Aspect: molecular function
Evidence codes: IEA electronic annotation

Binds to and stops, prevents or reduces the activity of deoxyribonuclease.

Genes annotated directly (1):
- Drep1 (DNA fragmentation factor-related protein 1): enables, IEA

Identifier: GO:0060703
Parent terms: is a nuclease inhibitor activity
